Organism: Mus musculus
Source: MSigDB 2026.2.Mm, Mammalian Phenotype Ontology

Members (15):
Ap3b1, Bloc1s4, Bloc1s5, Capn1, Gas6, Hps3, Itgb3, Mink1, Pdlim1, Prkcq, Rab27a, Rab27b, Ranbp10, Stx8, Unc13d

Set: MP_ABNORMAL_PLATELET_DENSE_GRANULE_PHYSIOLOGY
any functional anomaly of the specialized secretory organelles located in the small, irregularly shaped anuclear cells derived from fragmentation of precursor megakaryocytes that contain adenine nucleotides (ADP and ATP), ionized calcium, histamine, serotonin, and epinephrine
Exact source: MP:0009446
